ATPase-coupled transmembrane transporter activity
Candida dubliniensis CD36, Gene Ontology annotations

Primary active transporter of a solute across a membrane, via the reaction: ATP + H2O = ADP + phosphate, to directly drive the transport of a substance across a membrane. The transport protein may be transiently phosphorylated (P-type transporters), or not (ABC-type transporters and other families of transporters). Primary active transport occurs up the solute's concentration gradient and is driven by a primary energy source.

Identifier: GO:0042626
Synonyms: ATP-coupled transmembrane transporter activity; ATP-dependent transmembrane transporter activity; ATPase activity, coupled to transmembrane movement of substances
Parent terms: is a primary active transmembrane transporter activity; is a ATP-dependent activity
Child terms with annotated genes: ATPase-coupled monoatomic cation transmembrane transporter activity (14); ATPase-coupled ion transmembrane transporter activity (10); P-type transmembrane transporter activity (2); ABC-type transporter activity (18)
Aspect: molecular function
Evidence codes: IEA electronic annotation

Genes annotated directly: enables, IEA (5):
CDR1, CDR11, CDR2, CDR3, SNQ2

Further genes annotated to more specific terms (28):
ADP1, ATM1, CD36_10080, CD36_12320, CD36_17110, CD36_33830, CD36_46380, CRP1, CUP5, ENA2, ENA21, HST6, MDL1, MDL2, MLT1, PXA1, PXA2, ROA1, SPF1, STV1, VMA10, VMA11, VMA13, VMA4, VMA5,
VMA7, YCF1, YOR1
